Organism: Homo sapiens
Source: miEAA, isomiRdb Tissue specific mature

microRNAs (3):
- hsa-miR-3123
- hsa-miR-21-5p
- hsa-miR-103a-3p

microRNA set: uterine cervix specific
